# Culler-Jones syndrome

Organism: Caenorhabditis elegans
Source: Alliance of Genome Resources disease annotations
Evidence codes: IEA electronic annotation

A syndrome that is characterized by hypopituitarism (mainly growth hormone deficiency), and/or postaxial polydactyly and has material basis in autosomal dominant heterozygous mutation in the GLI2 gene on chromosome 2q14. Midline facial defects and developmental delay can also be seen. The condition shows incomplete penetrance and high variable expressivity.

Associated genes (2):
- ztf-14 (C2H2-type domain-containing protein): implicated via orthology, IEA based on GLI2 (Hsa)
- tra-1 (Sex-determining transformer protein 1): implicated via orthology, IEA based on GLI2 (Hsa)

Identifier: DOID:0080328
Synonyms: CJS; Pallister-Hall syndrome 2; PHS2; POSTAXIAL POLYDACTYLY-ANTERIOR PITUITARY ANOMALIES-FACIAL DYSMORPHISM SYNDROME
Parent terms: is a autosomal dominant disease; is a polydactyly; is a Pallister-Hall syndrome; is a hypopituitarism
